TYRPHOSTIN 23
Homo sapiens, Probes & Drugs

Targets (41):
- AKR1B1 (aldo-keto reductase family 1 member B): biochemical pActivity 6.7
- ALDH1A1 (aldehyde dehydrogenase 1 family member A1): biochemical pActivity 4.95
- ALOX12 (arachidonate 12-lipoxygenase, 12S type): biochemical pActivity 4.8
- ALOX15 (arachidonate 15-lipoxygenase): biochemical pActivity 5.4
- ALPL (alkaline phosphatase, biomineralization associated): biochemical pActivity 5.0
- AMPC: biochemical pActivity 4.1
- BLM (BLM RecQ like helicase): biochemical pActivity 4.4
- CCNE1 (cyclin E1): biochemical pActivity 6.21
- CDK2 (cyclin dependent kinase 2): biochemical pActivity 6.21
- CYP19A1 (cytochrome P450 family 19 subfamily A member 1): biochemical pActivity 4.15
- CYP1A2 (cytochrome P450 family 1 subfamily A member 2): biochemical pActivity 5.3
- CYP2C19 (cytochrome P450 family 2 subfamily C member 19): biochemical pActivity 4.8
- CYP2C9 (cytochrome P450 family 2 subfamily C member 9): biochemical pActivity 5.1
- CYP2D6 (cytochrome P450 family 2 subfamily D member 6 (gene/pseudogene)): biochemical pActivity 4.7
- CYP3A4 (cytochrome P450 family 3 subfamily A member 4): biochemical pActivity 4.5
- EGFR (epidermal growth factor receptor): biochemical pActivity 4.46
- FBXO3 (F-box protein 3): biochemical pActivity 4.85
- FFP: biochemical pActivity 4.4
- HIF1A (hypoxia inducible factor 1 subunit alpha): biochemical pActivity 5.0
- HPGD (15-hydroxyprostaglandin dehydrogenase): biochemical pActivity 4.47
- HSD17B10 (hydroxysteroid 17-beta dehydrogenase 10): biochemical pActivity 4.75
- IAP: biochemical pActivity 5.38
- IMPA1 (inositol monophosphatase 1): biochemical pActivity 4.6
- KDM4C (lysine demethylase 4C): biochemical pActivity 4.97
- KDM4E (lysine demethylase 4E): biochemical pActivity 5.4
- KMT2A (lysine methyltransferase 2A): biochemical pActivity 4.97
- L3MBTL1 (L3MBTL histone methyl-lysine binding protein 1): biochemical pActivity 4.65
- LMNA (lamin A/C): biochemical pActivity 4.6
- MAPK1 (mitogen-activated protein kinase 1): biochemical pActivity 4.4
- MAPT (microtubule associated protein tau): biochemical pActivity 4.95
- MEN1 (menin 1): biochemical pActivity 4.97
- NFKB1 (nuclear factor kappa B subunit 1): biochemical pActivity 4.95
- PMP22 (peripheral myelin protein 22): biochemical pActivity 4.12
- PTK2B (protein tyrosine kinase 2 beta): biochemical pActivity 6.79
- PTPN11 (protein tyrosine phosphatase non-receptor type 11): biochemical pActivity 5.15
- RORC (RAR related orphan receptor C): biochemical pActivity 4.8
- SMN1 (survival of motor neuron 1, telomeric): biochemical pActivity 4.93
- TGR: biochemical pActivity 5.85
- THPO (thrombopoietin): biochemical pActivity 4.9
- TP53 (tumor protein p53): biochemical pActivity 4.8
- TSHR (thyroid stimulating hormone receptor): biochemical pActivity 4.4
